Highly expressed in Smooth muscle cell aorta
Rattus norvegicus, miEAA, Cellular miRNAome Highly expressed mature

microRNAs (8):
rno-let-7c-5p rno-let-7f-5p rno-let-7i-5p rno-miR-100-5p rno-miR-125b-5p rno-miR-21-5p rno-miR-22-3p rno-miR-27a-3p
